AES (TLE family member 5, transcriptional modulator)
Homo sapiens, RegNetwork

Targets (23):
AR, ATN1, CCL7, EPHA3, GABARAP, GFI1B, GTF2E1, HMGB1, LEF1, MED31, MSX1, POU2F1, PRDM1, PTRH2, RELA, RND3, RPL18A, SH3GL3, SIX1, SIX2, SIX3, SIX6, SNCAIP
